GO0030828 positive regulation of cgmp biosynthetic process
Mus musculus, miEAA, miRWalk GO mature

microRNAs (6):
mmu-miR-128-3p, mmu-miR-190a-5p, mmu-miR-27b-3p, mmu-miR-30e-5p, mmu-miR-340-5p, mmu-miR-425-5p
